positive regulation of cell activation
Mus musculus, Gene Ontology annotations

Any process that activates or increases the frequency, rate or extent of activation.

Identifier: GO:0050867
Synonyms: up regulation of cell activation; up-regulation of cell activation; upregulation of cell activation
Parent terms: is a positive regulation of cellular process; is a regulation of cell activation; is a positive regulation of multicellular organismal process
Regulates: positively regulates cell activation
Child terms with annotated genes: positive regulation of leukocyte activation (375); positive regulation of platelet activation (14); positive regulation of satellite cell activation involved in skeletal muscle regeneration (2); positive regulation of astrocyte activation (3); positive regulation of hepatic stellate cell activation (11)
Aspect: biological process
Further genes annotated only to more specific terms: 398
Evidence codes: IEA electronic annotation; ISO sequence orthology; ISS sequence or structural similarity

Genes annotated directly (3):
- Jak2 (Janus kinase 2): involved in, ISS; ISO; IEA
- Ccn2 (cellular communication network factor 2): involved in, ISO
- Lilra5 (leukocyte immunoglobulin-like receptor, subfamily A (with TM domain), member 5): involved in, ISO
